Organism: Canis lupus familiaris
Source: Gene Ontology annotations
Aspect: biological process
Evidence codes: IEA electronic annotation

Genes annotated directly (1):
- NFKBIZ (NFKB inhibitor zeta): involved in, IEA

GO term: keratinocyte activation
A change in the morphology or behavior of a keratinocyte resulting from exposure to an activating factor such as a cellular or soluble ligand. Upon activation, keratinocytes become migratory and hyperproliferative, and produce growth factors and cytokines.
Identifier: GO:0032980
Parent terms: is a cell activation
